Gene set: Broad Neck
Species: Homo sapiens
Database: Harmonizome dataset DisGeNET Gene-Phenotype Associations
Description: Increased side-to-side width of the neck. (Human Phenotype Ontology, HP_0000475)
Link: https://www.disgenet.org/browser/0/1/0/C1853638
Set type: phenotype
Association: gene-phenotype associations curated from genetic association studies
Measurement: genetic association by data aggregation from genome-wide association and other genetic association studies

Genes (22):
CCDC22 WNT7A PPP1CB SLC2A1 TECPR2 MED12 NUP88 HYLS1 BPTF B3GLCT HNRNPK MAPRE2 UBE2A PTPN11 PSMD12 COG1 POLE TBX2 IGBP1 TWIST1 SOS1 RPS28
